Femoral Artery Occlusion
Homo sapiens, Harmonizome dataset DisGeNET Gene-Disease Associations

Link: https://www.disgenet.org/browser/0/1/0/C0948249
Set type: disease
Association: gene-disease associations curated from genetic association studies
Measurement: genetic association by data aggregation from genome-wide association and other genetic association studies

Genes (11):
EGLN1, TNFRSF1A, ANGPT2, CCL2, ANGPT1, F2RL1, TP53, STAP2, TNF, TRPA1, GJA5
